# transforming growth factor beta receptor complex assembly

Organism: Macaca mulatta
Source: Gene Ontology annotations
Aspect: biological process
Evidence codes: IEA electronic annotation

The aggregation, arrangement and bonding together of a ligand-bound type II transforming growth factor beta (TGF-beta) receptor dimer with a type I TGF-beta receptor dimer, following ligand binding, to form a heterotetrameric TGF-beta receptor complex.

Genes annotated directly (1):
- EID2 (EP300 interacting inhibitor of differentiation 2): involved in, IEA

Identifier: GO:0007181
Synonyms: TGF-beta receptor complex assembly; TGF-beta:type II receptor:type I receptor complex assembly; TGFbeta receptor complex assembly
Parent terms: is a protein-containing complex assembly; part of transforming growth factor beta receptor signaling pathway
